Organism: Homo sapiens
Source: Human Phenotype Ontology gene annotations

Genes with this phenotype in their diseases (1):
- LPL (lipoprotein lipase): familial lipoprotein lipase deficiency (OMIM:238600, 1/1)

Phenotype: Lactescent serum
Serum sample with a grossly white (milk-like, i.e., lactescent) appearance. This feature is indicative of an extremely elevated serum triglyceride level.
Identifier: HP:0031028
Synonyms: Milk-like serum; Plasma lactescence
Parent terms: is a Hypertriglyceridemia
